# Defective C1GALT1C1 causes Tn polyagglutination syndrome (TNPS)

Organism: Homo sapiens
Source: miEAA, miRPathDB Reactome mature

microRNAs (1):
hsa-miR-145-5p
